# Intercellular cholesterol esterification disease

Organism: Homo sapiens
Source: Enrichr library Rare Diseases AutoRIF ARCHS4 Predictions
Set type: genes associated with a disease
Resource: https://amp.pharm.mssm.edu/geneshot/

Genes (200):
ABCD1, ABTB2, AC013444.1, ACOD1, ACP2, ACP5, ACSL1, ADORA2A, AMPD3, APOC1, ARHGAP31, ARHGEF10L, ATP13A3, BCL2A1, BCL3, C1QA, C1QC, C2, C3AR1, CAPG, CASP5, CCL2, CCL3, CCL3L3, CCR1,
CCR5, CCRL2, CD163, CD274, CD4, CD40, CD68, CD83, CD86, CDKN1A, CEBPB, CH507-9B2.1, CLCF1, CMPK2, COXFA4L3, CREG1, CSF1R, CTSB, CTSD, CTSH, CTSL, CTSZ, CXCL11, CXCL16, CXCL2,
CXCL3, CXCL8, CYP1B1, CYP27A1, DHX58, DOT1L, DRAM1, DSE, DUSP5, EHD1, EMILIN2, EPOP, FCGRT, FFAR3, FLVCR2, FNIP2, FOLR2, FOSL2, FPR3, FTL, FUCA1, GAA, GADD45B, GBP1, GM2A,
GNS, GPR132, GPR84, GRAMD1A, GRN, HELZ2, HEXB, ICAM1, IER3, IFI30, IFIH1, IFIT2, IFIT3, IFNB1, IFNGR2, IL10, IL10RA, IL15RA, IL1A, IL1B, IL1RN, IL27, IL4I1, IL6, INSIG1,
IRAK2, IRF5, KCNK13, KMO, LACTB, LAMP1, LAP3, LGMN, LHFPL2, LILRB1, LILRB2, LILRB4, LILRB5, LIPA, MAN2B1, MAP3K8, MAPKAPK2, METRNL, MGAT1, MMP19, MMP9, MOB3C, MS4A4A, MSC, MYO9B,
NEURL3, NFKB1, NFKB2, NFKBIE, NINJ1, NIPAL4, NPC2, NPL, NR1H3, OASL, OGFR, PFKFB3, PIK3AP1, PIK3R5, PILRA, PIM3, PKD2L1, PLA2G7, PLAUR, PLEKHO2, PPIF, PPP1R15A, PSAP, PTGS2, PTPN1,
RAB20, RAB7B, RASL11A, RELB, RIPK1, RNASE1, RNF19B, RSAD2, SBNO2, SEMA6B, SERPINB2, SIGLEC1, SIRPA, SLAMF1, SLAMF7, SLC15A3, SLC2A6, SLC43A2, SLC43A3, SLCO2B1, SNX9, SOCS1, SOCS3, SOD2, SPHK1,
SPSB1, SQOR, SRC, STAB1, TFEC, TICAM1, TMEM51, TNF, TNFAIP2, TNFAIP3, TNFAIP8, TNFRSF1B, TNFSF9, TNIP1, TNIP3, TNS3, TOM1, TRAF1, TREM2, TRIP10, TYMP, USP12, VSIG4, XXBAC-BPG116M5.17, ZC3H12A
